Organism: Homo sapiens
Source: Enrichr library Rummagene transcription factors
Set type: gene sets mined from supplementary tables of open-access papers
Resource: https://rummagene.com/

Genes (29):
ACSL1 ATF7 BRF2 CACNG8 CCND2 CEBPD CHMP7 CTNND1 DUSP1 DYNLL2 EFCAB14 FCHO2 FILIP1 GPR26 GRAMD2B IRX1 LEP MAU2 MKNK2 NRN1 PAX2 PCDHA10 RSPO4 SF3B3 STAC2
TAC1 TTYH2 VIPR2 ZHX1

Gene list: PMC10280803-1415-4757-GMB-46-2-e20220358-s3.pdf-7003-ENSG00000174738 NR1D2
Study: PMC10280803
